Gene list: Methadone
Species: Homo sapiens
Database: Harmonizome dataset DrugBank Drug Targets
Description: A ketone that is heptan-3-one substituted by a dimethylamino group at position 6 and two phenyl groups at position 4. (Chemical Entities of Biological Interest Ontology, CHEBI_6807)
Link: http://www.drugbank.ca/drugs/DB00333
Set type: drug
Association: protein-drug associations by manual literature curation
Measurement: association by literature curation

Genes (17):
- ABCB1 (ATP binding cassette subfamily B member 1)
- CHRNA10 (cholinergic receptor nicotinic alpha 10 subunit)
- CYP19A1 (cytochrome P450 family 19 subfamily A member 1)
- CYP1A2 (cytochrome P450 family 1 subfamily A member 2)
- CYP2B6 (cytochrome P450 family 2 subfamily B member 6)
- CYP2C18 (cytochrome P450 family 2 subfamily C member 18)
- CYP2C19 (cytochrome P450 family 2 subfamily C member 19)
- CYP2C8 (cytochrome P450 family 2 subfamily C member 8)
- CYP2C9 (cytochrome P450 family 2 subfamily C member 9)
- CYP2D6 (cytochrome P450 family 2 subfamily D member 6 (gene/pseudogene))
- CYP3A4 (cytochrome P450 family 3 subfamily A member 4)
- CYP3A5 (cytochrome P450 family 3 subfamily A member 5)
- CYP3A7 (cytochrome P450 family 3 subfamily A member 7)
- GRIN3A (glutamate ionotropic receptor NMDA type subunit 3A)
- HTR3A (5-hydroxytryptamine receptor 3A)
- OPRD1 (opioid receptor delta 1)
- OPRM1 (opioid receptor mu 1)
